GO term: vitamin D 24-hydroxylase activity
Species: Macaca mulatta
Database: Gene Ontology annotations
Description: Catalysis of the hydroxylation of C-24 of any form of vitamin D.
Identifier: GO:0070576
Parent terms: is a steroid hydroxylase activity
Child terms with annotated genes: 25-hydroxycholecalciferol-24-hydroxylase activity (1); 1-alpha,25-dihydroxyvitamin D3 24-hydroxylase activity (1)
Aspect: molecular function
Evidence codes: IEA electronic annotation

Genes annotated directly (1):
- CYP1A1 (cytochrome P450 family 1 subfamily A member 1): enables, IEA

Further genes annotated to more specific terms (1):
CYP24A1
